Cell type: Neuron, Gastrointestinal tract
Species: Homo sapiens
Database: CellMarker 2.0
Cell Ontology: CL:0000540
Papers: Dysregulation of the NRG1/ERBB pathway causes a developmental disorder with gastrointestinal dysmotility in humans. The Journal of clinical investigation 2021 (PMID 33497358)
Tissue: Gastrointestinal tract
Condition: normal

Marker genes (1):
- TUJ1: experiment (PMID 33497358)
